Disease: angiokeratoma
Species: Rattus norvegicus
Database: Rat Genome Database disease ontology annotations
Description: A vascular, horny neoplasm of the skin characterized by TELANGIECTASIS and secondary epithelial changes including acanthosis and hyperkeratosis.
Identifier: DOID:479
Synonyms: angiokeratoma of skin; Angiokeratomas; cutaneous angiokeratoma; skin angiokeratoma
Parent terms: is a skin hemangioma; is a Vascular Tissue Neoplasms
Evidence codes: ISO sequence orthology

Genes annotated directly (4):
- Gla (galactosidase, alpha): ISO from CTD PMID:19925601
- Ildr1 (immunoglobulin-like domain containing receptor 1): ISO from ClinVar PMID:24033266
- Naga (alpha-N-acetylgalactosaminidase): ISO PMID:8040340
- Rab5c (RAB5C, member RAS oncogene family): ISO from ClinVar PMID:25741868
